PD005691
Homo sapiens, Probes & Drugs

Targets (4):
- ADAM17 (ADAM metallopeptidase domain 17): biochemical pActivity 4.8; cellular pActivity 8.8
- MMP13 (matrix metallopeptidase 13): biochemical pActivity 6.07
- MMP14 (matrix metallopeptidase 14): biochemical pActivity 5.62
- MMP2 (matrix metallopeptidase 2): biochemical pActivity 6.92
